Organism: Homo sapiens
Source: Enrichr library Jensen TISSUES
Set type: genes or proteins expressed in a tissue or cell type
Resource: http://tissues.jensenlab.org/

Genes (26):
ACAP3, ACO1, ACSL1, ACSL5, AP3B2, CELF2, CELF3, CYCS, DCAF7, FBP1, HYI, IDI2, MPND, MT-TD, MT-TT, P4HTM, PAX6, PNPLA7, POLR2B, PPP4R3B, PRPF40A, SEC14L4, SLC25A46, TADA2B, TOMM5,
ZFP62

Gene set: Petal
